SNARE binding
Mus musculus, Gene Ontology annotations

Binding to a SNARE (soluble N-ethylmaleimide-sensitive factor attached protein receptor) protein.

Identifier: GO:0000149
Synonyms: SNAP receptor binding
Parent terms: is a protein binding
Child terms with annotated genes: syntaxin binding (65)
Aspect: molecular function
Evidence codes: IBA biological aspect of ancestor; IDA direct assay; IEA electronic annotation; IPI physical interaction; ISO sequence orthology; ISS sequence or structural similarity

Genes annotated directly (31):
- Syt5 (synaptotagmin V): enables, IDA (has input calcium(2+); part of regulation of calcium ion-dependent exocytosis) PMID:12860971; IBA; IEA
- Stx1a (syntaxin 1A (brain)): enables, IDA PMID:12145198; IBA; ISO; IEA; 1 more
- Napa (N-ethylmaleimide sensitive fusion protein attachment protein alpha): enables, ISS (has input synaptobrevin 2-SNAP-25-syntaxin-1a complex; part of SNARE complex disassembly); ISO; IEA; ISO PMID:7553862
- Baiap3 (BAI1-associated protein 3): enables, ISS; IBA; IEA; ISO
- Lrrk2 (leucine-rich repeat kinase 2): enables, IEA; ISO
- Cplx4 (complexin 4): enables, IDA PMID:15911881; IBA
- Snap25 (synaptosomal-associated protein 25): enables, IDA PMID:12145198; IEA; ISO; ISO PMID:7553862
- Nsf (N-ethylmaleimide sensitive fusion protein): enables, ISS (has input synaptobrevin 2-SNAP-25-syntaxin-1a complex; part of SNARE complex disassembly)
- Cplx3 (complexin 3): enables, IDA PMID:15911881; IBA
- Stxbp3 (syntaxin binding protein 3): enables, IEA
- Syt10 (synaptotagmin X): enables, IDA (has input calcium(2+); part of regulation of calcium ion-dependent exocytosis) PMID:12860971; IBA
- Syt4 (synaptotagmin IV): enables, IBA; ISO; IEA
- Snapin (SNAP-associated protein): enables, IBA; IEA; ISO PMID:10195194
- Cplx1 (complexin 1): enables, IBA; ISO; IEA
- Stx4a (syntaxin 4A (placental)): enables, IPI with Vamp2 PMID:17548353; IBA; ISO; IEA
- Stx17 (syntaxin 17): enables, ISS; IBA; ISO; IEA
- Vps50 (VPS50 EARP/GARPII complex subunit): enables, IBA; IEA; ISO PMID:25799061
- Syt9 (synaptotagmin IX): enables, IDA (has input calcium(2+); part of regulation of calcium ion-dependent exocytosis) PMID:12860971; IBA
- Stx7 (syntaxin 7): enables, IBA; ISO; ISO PMID:24550300
- Vti1b (vesicle transport through interaction with t-SNAREs 1B): enables, IBA; ISO PMID:24550300
- Vamp2 (vesicle-associated membrane protein 2): enables, IDA PMID:12145198; ISO; ISO PMID:7553862
- Syt11 (synaptotagmin XI): enables, IPI with UniProtKB:P58200 (occurs in type B pancreatic cell) PMID:24882364; IPI with UniProtKB:Q9JI51 (occurs in type B pancreatic cell) PMID:24882364; IBA
- Ankrd27 (ankyrin repeat domain 27): enables, IDA PMID:21187829; ISO; IEA
- Stxbp2 (syntaxin binding protein 2): enables, IEA
- Snap29 (synaptosomal-associated protein 29): enables, IEA; ISO
- Syt7 (synaptotagmin VII): enables, IDA (has input calcium(2+); part of regulation of calcium ion-dependent exocytosis) PMID:12860971; IBA; IEA
- Stx8 (syntaxin 8): enables, IBA; ISO PMID:24550300
- Nbas (neuroblastoma amplified sequence): enables, IBA; IEA; ISO
- Syt1 (synaptotagmin I): enables, ISS (occurs in brain); IBA; ISO; IEA
- Cplx2 (complexin 2): enables, IBA; ISO; IEA
- Uvrag (UV radiation resistance associated gene): enables, IDA PMID:24550300

Genes annotated directly: enables, ISO (15):
- Gria2 (glutamate receptor, ionotropic, AMPA2 (alpha 2))
- Vamp1 (vesicle-associated membrane protein 1)
- Adcy6 (adenylate cyclase 6)
- Syp (synaptophysin)
- Myo5a (myosin VA)
- Cav2 (caveolin 2)
- Septin8 (septin 8)
- Sec24d (SEC24 homolog D, COPII coat complex component)
- Vamp3 (vesicle-associated membrane protein 3)
- Grik1 (glutamate receptor, ionotropic, kainate 1)
- Cav1 (caveolin 1, caveolae protein)
- Capn10 (calpain 10)
- Unc13a (unc-13 homolog A)
- Trim9 (tripartite motif-containing 9)
- Snca (synuclein, alpha)

Genes annotated directly: enables, IBA (25):
Exoc3 Exoc3l Exoc3l2 Exoc3l4 Gosr2 Sec24a Stx11 Stx12 Stx16 Stx19 Stx1b Stx3 Stx5a Stx6 Syt12 Syt13 Syt15 Syt17 Syt2 Syt6 Syt8 Tnfaip2 Vamp7 Vamp9 Vti1a

Genes annotated directly: enables, ISO; IEA (4):
Grik2, Kcnb1, Napb, Stxbp1

Genes annotated directly: enables, IBA; ISO (5):
Picalm, Sec24c, Snap91, Stx2, Syt3

Further genes annotated to more specific terms (33):
Abca1, Abcc9, Abl1, Bet1, Cacna1a, Dapk1, Doc2b, Golga2, Gopc, Hectd3, Prrt2, Ptpn2, Rab4a, Rnf40, Scfd1, Sec22b, Septin5, Slc6a4, Snap23, Snap47, Stxbp4, Stxbp5, Stxbp5l, Tmed10, Tmed9,
Tpcn1, Unc13b, Unc13c, Vamp8, Vps11, Vps18, Vps52, Vps54
